Organism: Drosophila melanogaster
Source: Alliance of Genome Resources disease annotations
Evidence codes: IEA electronic annotation

Associated genes (1):
- Stim (Stromal interaction molecule): implicated via orthology, IEA based on STIM1 (Hsa), Stim1 (Mmu)

Disease: tubular aggregate myopathy 1
A myopathy that is characterized by the presence of tubular aggregates in myofibrils and has material basis in heterozygous mutation in the STIM1 gene on chromosome 11p15.
Identifier: DOID:0080089
Synonyms: autosomal dominant myotubular myopathy; TAM1
Parent terms: is a autosomal dominant disease; is a Tubular Aggregate Myopathies
